microRNA set: cellular response to hormone stimulus (GO:0032870)
Species: Homo sapiens
Database: miEAA, GO Annotations indirect mature

microRNAs (440):
hsa-let-7a-5p, hsa-let-7b-5p, hsa-let-7c-5p, hsa-let-7d-5p, hsa-let-7e-5p, hsa-let-7f-5p, hsa-let-7g-5p, hsa-let-7i-5p, hsa-miR-1-3p, hsa-miR-105-5p, hsa-miR-106a-5p, hsa-miR-106b-3p, hsa-miR-106b-5p, hsa-miR-1178-3p, hsa-miR-1181, hsa-miR-1185-5p, hsa-miR-1193, hsa-miR-1200, hsa-miR-1224-3p, hsa-miR-1225-3p, hsa-miR-1226-5p, hsa-miR-1229-3p, hsa-miR-1233-3p, hsa-miR-1234-3p, hsa-miR-124-3p,
hsa-miR-124-5p, hsa-miR-1244, hsa-miR-1245b-5p, hsa-miR-1252-3p, hsa-miR-1252-5p, hsa-miR-1253, hsa-miR-125a-3p, hsa-miR-125a-5p, hsa-miR-125b-5p, hsa-miR-126-5p, hsa-miR-1268a, hsa-miR-1268b, hsa-miR-1271-3p, hsa-miR-1276, hsa-miR-1288-5p, hsa-miR-129-5p, hsa-miR-1294, hsa-miR-130b-3p, hsa-miR-134-5p, hsa-miR-1343-3p, hsa-miR-137-3p, hsa-miR-138-2-3p, hsa-miR-142-5p, hsa-miR-145-5p, hsa-miR-148a-3p,
hsa-miR-150-5p, hsa-miR-155-5p, hsa-miR-16-5p, hsa-miR-17-3p, hsa-miR-17-5p, hsa-miR-181a-5p, hsa-miR-181b-5p, hsa-miR-181c-5p, hsa-miR-181d-5p, hsa-miR-182-3p, hsa-miR-1827, hsa-miR-186-3p, hsa-miR-18a-5p, hsa-miR-1914-3p, hsa-miR-192-5p, hsa-miR-193b-3p, hsa-miR-193b-5p, hsa-miR-194-3p, hsa-miR-194-5p, hsa-miR-1976, hsa-miR-19a-3p, hsa-miR-19b-3p, hsa-miR-200a-3p, hsa-miR-200b-3p, hsa-miR-200c-3p,
hsa-miR-2052, hsa-miR-208a-5p, hsa-miR-208b-5p, hsa-miR-20a-5p, hsa-miR-20b-3p, hsa-miR-20b-5p, hsa-miR-21-3p, hsa-miR-21-5p, hsa-miR-2113, hsa-miR-214-3p, hsa-miR-215-5p, hsa-miR-218-2-3p, hsa-miR-218-5p, hsa-miR-219a-1-3p, hsa-miR-219a-2-3p, hsa-miR-219a-5p, hsa-miR-219b-3p, hsa-miR-22-3p, hsa-miR-221-5p, hsa-miR-223-3p, hsa-miR-224-5p, hsa-miR-2392, hsa-miR-23a-3p, hsa-miR-23b-3p, hsa-miR-24-3p,
hsa-miR-26b-5p, hsa-miR-28-3p, hsa-miR-28-5p, hsa-miR-29b-1-5p, hsa-miR-29b-3p, hsa-miR-302a-3p, hsa-miR-302b-3p, hsa-miR-302c-3p, hsa-miR-302d-3p, hsa-miR-302e, hsa-miR-302f, hsa-miR-3065-5p, hsa-miR-3074-5p, hsa-miR-30a-5p, hsa-miR-30b-5p, hsa-miR-30c-5p, hsa-miR-30d-5p, hsa-miR-30e-5p, hsa-miR-3116, hsa-miR-3120-3p, hsa-miR-3128, hsa-miR-3130-3p, hsa-miR-3142, hsa-miR-3150b-3p, hsa-miR-3158-5p,
hsa-miR-3170, hsa-miR-3176, hsa-miR-3179, hsa-miR-3184-5p, hsa-miR-3185, hsa-miR-3190-5p, hsa-miR-3199, hsa-miR-323a-3p, hsa-miR-323b-5p, hsa-miR-324-3p, hsa-miR-329-3p, hsa-miR-330-3p, hsa-miR-335-3p, hsa-miR-335-5p, hsa-miR-337-3p, hsa-miR-33a-5p, hsa-miR-340-5p, hsa-miR-342-3p, hsa-miR-342-5p, hsa-miR-34a-5p, hsa-miR-3529-5p, hsa-miR-3606-3p, hsa-miR-3616-3p, hsa-miR-3619-5p, hsa-miR-362-3p,
hsa-miR-3646, hsa-miR-365a-5p, hsa-miR-365b-5p, hsa-miR-3664-5p, hsa-miR-369-3p, hsa-miR-3690, hsa-miR-3692-3p, hsa-miR-3692-5p, hsa-miR-371b-3p, hsa-miR-372-3p, hsa-miR-373-3p, hsa-miR-374a-5p, hsa-miR-374b-5p, hsa-miR-375-3p, hsa-miR-378a-5p, hsa-miR-379-5p, hsa-miR-382-3p, hsa-miR-3922-3p, hsa-miR-3926, hsa-miR-3927-3p, hsa-miR-3929, hsa-miR-3934-5p, hsa-miR-3937, hsa-miR-3941, hsa-miR-3943,
hsa-miR-3976, hsa-miR-410-5p, hsa-miR-411-5p, hsa-miR-423-5p, hsa-miR-424-5p, hsa-miR-4251, hsa-miR-4252, hsa-miR-4254, hsa-miR-4266, hsa-miR-4270, hsa-miR-429, hsa-miR-4291, hsa-miR-4297, hsa-miR-4316, hsa-miR-4317, hsa-miR-4324, hsa-miR-4328, hsa-miR-4433a-3p, hsa-miR-4438, hsa-miR-4441, hsa-miR-4445-5p, hsa-miR-4455, hsa-miR-4458, hsa-miR-4470, hsa-miR-4471,
hsa-miR-4477b, hsa-miR-4478, hsa-miR-4480, hsa-miR-4495, hsa-miR-4500, hsa-miR-4511, hsa-miR-4516, hsa-miR-4517, hsa-miR-4519, hsa-miR-451a, hsa-miR-4524b-3p, hsa-miR-4633-5p, hsa-miR-4641, hsa-miR-4642, hsa-miR-4651, hsa-miR-4664-5p, hsa-miR-4666b, hsa-miR-4668-3p, hsa-miR-4668-5p, hsa-miR-4684-5p, hsa-miR-4685-5p, hsa-miR-4689, hsa-miR-4690-3p, hsa-miR-4695-3p, hsa-miR-4695-5p,
hsa-miR-4698, hsa-miR-4710, hsa-miR-4716-5p, hsa-miR-4720-3p, hsa-miR-4721, hsa-miR-4722-5p, hsa-miR-4731-3p, hsa-miR-4731-5p, hsa-miR-4735-5p, hsa-miR-4762-5p, hsa-miR-4768-3p, hsa-miR-4768-5p, hsa-miR-4775, hsa-miR-4778-3p, hsa-miR-4779, hsa-miR-4780, hsa-miR-4781-5p, hsa-miR-4782-3p, hsa-miR-4784, hsa-miR-4789-3p, hsa-miR-4793-3p, hsa-miR-4794, hsa-miR-4795-3p, hsa-miR-4796-3p, hsa-miR-4801,
hsa-miR-4803, hsa-miR-4804-3p, hsa-miR-485-5p, hsa-miR-488-5p, hsa-miR-494-5p, hsa-miR-499a-3p, hsa-miR-499b-3p, hsa-miR-500a-3p, hsa-miR-500a-5p, hsa-miR-500b-3p, hsa-miR-501-5p, hsa-miR-5010-3p, hsa-miR-5011-3p, hsa-miR-506-3p, hsa-miR-508-3p, hsa-miR-508-5p, hsa-miR-5089-5p, hsa-miR-512-3p, hsa-miR-513a-3p, hsa-miR-513c-3p, hsa-miR-514a-3p, hsa-miR-514b-3p, hsa-miR-5194, hsa-miR-519a-3p, hsa-miR-519d-3p,
hsa-miR-519d-5p, hsa-miR-520a-3p, hsa-miR-520b-3p, hsa-miR-520c-3p, hsa-miR-520d-3p, hsa-miR-520d-5p, hsa-miR-520e-3p, hsa-miR-520g-3p, hsa-miR-520h, hsa-miR-524-5p, hsa-miR-526b-3p, hsa-miR-526b-5p, hsa-miR-532-5p, hsa-miR-539-5p, hsa-miR-542-3p, hsa-miR-544a, hsa-miR-544b, hsa-miR-548aj-5p, hsa-miR-548at-5p, hsa-miR-548av-3p, hsa-miR-548az-5p, hsa-miR-548c-3p, hsa-miR-548e-5p, hsa-miR-548f-5p, hsa-miR-548g-5p,
hsa-miR-548n, hsa-miR-548s, hsa-miR-548t-5p, hsa-miR-548x-5p, hsa-miR-550a-3-5p, hsa-miR-550a-5p, hsa-miR-5581-3p, hsa-miR-5581-5p, hsa-miR-5583-3p, hsa-miR-5589-5p, hsa-miR-5590-3p, hsa-miR-5681a, hsa-miR-5685, hsa-miR-5691, hsa-miR-5692b, hsa-miR-5692c, hsa-miR-5697, hsa-miR-571, hsa-miR-574-5p, hsa-miR-580-3p, hsa-miR-580-5p, hsa-miR-590-3p, hsa-miR-603, hsa-miR-604, hsa-miR-607,
hsa-miR-6077, hsa-miR-608, hsa-miR-6165, hsa-miR-618, hsa-miR-619-5p, hsa-miR-623, hsa-miR-627-3p, hsa-miR-633, hsa-miR-640, hsa-miR-645, hsa-miR-646, hsa-miR-647, hsa-miR-6504-3p, hsa-miR-6505-5p, hsa-miR-6506-5p, hsa-miR-6512-3p, hsa-miR-6513-3p, hsa-miR-661, hsa-miR-664a-5p, hsa-miR-665, hsa-miR-6716-5p, hsa-miR-6720-5p, hsa-miR-6734-5p, hsa-miR-6737-5p, hsa-miR-6738-5p,
hsa-miR-6747-5p, hsa-miR-6750-5p, hsa-miR-6754-5p, hsa-miR-6760-5p, hsa-miR-6762-3p, hsa-miR-6765-3p, hsa-miR-6766-3p, hsa-miR-6770-5p, hsa-miR-6772-3p, hsa-miR-6778-3p, hsa-miR-6780b-3p, hsa-miR-6783-3p, hsa-miR-6789-3p, hsa-miR-6790-3p, hsa-miR-6794-3p, hsa-miR-6804-3p, hsa-miR-6805-3p, hsa-miR-6807-5p, hsa-miR-6808-3p, hsa-miR-6808-5p, hsa-miR-6809-3p, hsa-miR-6812-5p, hsa-miR-6818-5p, hsa-miR-6819-5p, hsa-miR-6821-3p,
hsa-miR-6822-5p, hsa-miR-6831-5p, hsa-miR-6832-5p, hsa-miR-6833-3p, hsa-miR-6834-5p, hsa-miR-6837-5p, hsa-miR-6841-3p, hsa-miR-6844, hsa-miR-6845-3p, hsa-miR-6849-3p, hsa-miR-6855-5p, hsa-miR-6856-3p, hsa-miR-6858-5p, hsa-miR-6864-5p, hsa-miR-6867-5p, hsa-miR-6871-3p, hsa-miR-6872-3p, hsa-miR-6875-3p, hsa-miR-6878-5p, hsa-miR-6884-5p, hsa-miR-6885-3p, hsa-miR-6890-5p, hsa-miR-6893-5p, hsa-miR-7-1-3p, hsa-miR-7-2-3p,
hsa-miR-7-5p, hsa-miR-7110-3p, hsa-miR-7113-5p, hsa-miR-7151-3p, hsa-miR-7152-5p, hsa-miR-7155-5p, hsa-miR-7158-5p, hsa-miR-7160-5p, hsa-miR-744-5p, hsa-miR-7515, hsa-miR-758-3p, hsa-miR-761, hsa-miR-764, hsa-miR-766-3p, hsa-miR-7703, hsa-miR-7853-5p, hsa-miR-7856-5p, hsa-miR-7973, hsa-miR-8052, hsa-miR-8059, hsa-miR-8060, hsa-miR-8063, hsa-miR-8069, hsa-miR-8070, hsa-miR-8073,
hsa-miR-8078, hsa-miR-8084, hsa-miR-8086, hsa-miR-8485, hsa-miR-874-3p, hsa-miR-877-3p, hsa-miR-885-3p, hsa-miR-889-5p, hsa-miR-922, hsa-miR-92a-3p, hsa-miR-93-3p, hsa-miR-93-5p, hsa-miR-940, hsa-miR-944, hsa-miR-98-5p
